Coxsackievirus A22 vp1
Homo sapiens, Enrichr library Virus-Host PPI P-HIPSTer 2020

Set type: human proteins that interact, or are predicted to interact, with a virus or viral protein
Resource: http://phipster.org/

Genes (39):
ARHGEF4, ATM, ATP1B1, BAG3, BRCA1, CD55, CD8A, CSNK2A1, DIAPH1, EP300, EZR, FASLG, FLNA, FN1, GRB2, ICAM1, ICAM2, ICAM4, ICAM5, KIR3DS1, LILRB1, LILRB2, NPM1, PFAS, PLCG1,
SFN, SRC, SRPK2, STAT1, STAT3, TTN, VARS1, VCAM1, YWHAB, YWHAE, YWHAG, YWHAH, YWHAQ, YWHAZ
